ankyrin binding
Xenopus tropicalis, Gene Ontology annotations

Binding to ankyrin, a 200 kDa cytoskeletal protein that attaches other cytoskeletal proteins to integral membrane proteins.

Identifier: GO:0030506
Parent terms: is a cytoskeletal protein binding
Aspect: molecular function
Evidence codes: IBA biological aspect of ancestor

Genes annotated directly (1):
- plec (plectin): enables, IBA
